# TIM23 mitochondrial import inner membrane translocase complex

Organism: Candidozyma auris
Source: Gene Ontology annotations
Aspect: cellular component
Evidence codes: IEA electronic annotation

The protein transport machinery of the mitochondrial inner membrane that typically transports proteins that possess a matrix-targeting N-terminal presequence. The TIM23 complex contains three essential Tim proteins: Tim17 and Tim23 are thought to build a preprotein translocation channel while Tim44 interacts transiently with the matrix heat-shock protein Hsp70 to form an ATP-driven import motor.

Genes annotated directly (1):
- CJI97_000976: part of, IEA

Identifier: GO:0005744
Synonyms: mitochondrial inner membrane pre-sequence translocase complex; mitochondrial inner membrane presequence translocase complex; Tim23 complex
Parent terms: is a inner mitochondrial membrane protein complex
